Organism: Canis lupus familiaris
Source: Gene Ontology annotations
Aspect: biological process
Evidence codes: ISS sequence or structural similarity

Genes annotated directly (1):
- RPL13A (ribosomal protein L13a): involved in, ISS

GO term: negative regulation of formation of translation preinitiation complex
Any process that stops, prevents or reduces the frequency, rate or extent of formation of translation preinitiation complex.
Identifier: GO:1901194
Synonyms: down regulation of formation of translation pre-initiation complex; down regulation of formation of translation preinitiation complex; down regulation of translation preinitiation complex assembly; down-regulation of formation of translation pre-initiation complex; down-regulation of formation of translation preinitiation complex; down-regulation of translation preinitiation complex assembly
Parent terms: is a negative regulation of protein-containing complex assembly; is a regulation of formation of translation preinitiation complex; is a negative regulation of cytoplasmic translational initiation
Regulates: negatively regulates formation of translation preinitiation complex
